Organism: Drosophila melanogaster
Source: Alliance of Genome Resources disease annotations
Evidence codes: IEA electronic annotation

Associated genes (1):
- ND-75 (NADH dehydrogenase (ubiquinone) 75 kDa subunit): implicated, CEA (P{TRiP.HMS00853}unspecified) PMID:37399212; CEA (P{TRiP.HMS00854}unspecified) PMID:37399212; CEC (P{TRiP.HMS00853}unspecified) PMID:38304969; 2 more | implicated via orthology, IEA based on NDUFS1 (Hsa)

Disease: nuclear type mitochondrial complex I deficiency 5
A nuclear type mitochondrial complex I deficiency that has material basis in homozygous or compound heterozygous mutation in the NDUFS1 gene on chromosome 2q33.3.
Identifier: DOID:0112068
Synonyms: MC1DN5; NDUFS1-related condition
Parent terms: is a autosomal recessive disease; is a nuclear type mitochondrial complex I deficiency
